Pick's disease
Homo sapiens, Enrichr library Rare Diseases AutoRIF Gene Lists

Set type: genes associated with a disease
Resource: https://amp.pharm.mssm.edu/geneshot/

Genes (126):
- ABCA1 (ATP binding cassette subfamily A member 1)
- ABR (ABR activator of RhoGEF and GTPase)
- ADORA1 (adenosine A1 receptor)
- ANG (angiogenin)
- APOB (apolipoprotein B)
- APOD (apolipoprotein D)
- APOE (apolipoprotein E)
- APP (amyloid beta precursor protein)
- ARC (activity regulated cytoskeleton associated protein)
- BACE1 (beta-secretase 1)
- BAD (BCL2 associated agonist of cell death)
- BAX (BCL2 associated X, apoptosis regulator)
- BDNF (brain derived neurotrophic factor)
- BID (BH3 interacting domain death agonist)
- C2 (complement C2)
- C3 (complement C3)
- C5 (complement C5)
- C6 (complement C6)
- C9 (complement C9)
- C9orf72 (C9orf72-SMCR8 complex subunit)
- CA1 (carbonic anhydrase 1)
- CA2 (carbonic anhydrase 2)
- CA3 (carbonic anhydrase 3)
- CA4 (carbonic anhydrase 4)
- CASP1 (caspase 1)
- CASP3 (caspase 3)
- CASP8 (caspase 8)
- CBS (cystathionine beta-synthase)
- CCL2 (C-C motif chemokine ligand 2)
- CCL3 (C-C motif chemokine ligand 3)
- CD44 (CD44 molecule (IN blood group))
- CD46 (CD46 molecule)
- CD59 (CD59 molecule (CD59 blood group))
- CD68 (CD68 molecule)
- CDK5 (cyclin dependent kinase 5)
- CDK5R1 (cyclin dependent kinase 5 regulatory subunit 1)
- CEL (carboxyl ester lipase)
- CGA (glycoprotein hormones, alpha polypeptide)
- CHAT (choline O-acetyltransferase)
- CHGA (chromogranin A)
- CHMP2B (charged multivesicular body protein 2B)
- CHRFAM7A (CHRNA7 (exons 5-10) and FAM7A (exons A-E) fusion)
- CHRNA7 (cholinergic receptor nicotinic alpha 7 subunit)
- CLU (clusterin)
- COIL (coilin)
- CX3CR1 (C-X3-C motif chemokine receptor 1)
- CYP46A1 (cytochrome P450 family 46 subfamily A member 1)
- EPM2A (EPM2A glucan phosphatase, laforin)
- FAIM2 (Fas apoptotic inhibitory molecule 2)
- FAS (Fas cell surface death receptor)
- FKBP4 (FKBP prolyl isomerase 4)
- FUS (FUS DNA/RNA binding protein)
- GAL (galanin and GMAP prepropeptide)
- GAN (gigaxonin)
- GBA1 (glucosylceramidase beta 1)
- GBA2 (glucosylceramidase beta 2)
- GFAP (glial fibrillary acidic protein)
- GLP1R (glucagon like peptide 1 receptor)
- GPI (glucose-6-phosphate isomerase)
- GRN (granulin precursor)
- GSK3B (glycogen synthase kinase 3 beta)
- HDAC2 (histone deacetylase 2)
- HEXB (hexosaminidase subunit beta)
- HP (haptoglobin)
- HSPB1 (heat shock protein family B (small) member 1)
- HTT (huntingtin)
- ICAM1 (intercellular adhesion molecule 1)
- IRS1 (insulin receptor substrate 1)
- KY (kyphoscoliosis peptidase)
- LRRK2 (leucine rich repeat kinase 2)
- MAP2 (microtubule associated protein 2)
- MAPK8 (mitogen-activated protein kinase 8)
- MAPT (microtubule associated protein tau)
- MARCO (macrophage receptor with collagenous structure)
- MBP (myelin basic protein)
- MC4R (melanocortin 4 receptor)
- MCOLN1 (mucolipin TRP cation channel 1)
- MSC (musculin)
- MTR (5-methyltetrahydrofolate-homocysteine methyltransferase)
- MYC (MYC proto-oncogene, bHLH transcription factor)
- NEUROG1 (neurogenin 1)
- NGF (nerve growth factor)
- NOTCH1 (notch receptor 1)
- NPB (neuropeptide B)
- NPC1 (NPC intracellular cholesterol transporter 1)
- NPC1L1 (NPC1 like intracellular cholesterol transporter 1)
- NPC2 (NPC intracellular cholesterol transporter 2)
- NPY (neuropeptide Y)
- NR1H3 (nuclear receptor subfamily 1 group H member 3)
- NTS (neurotensin)
- NUCLEOLIN (nucleolin multifunctional protein)
- PARK7 (Parkinsonism associated deglycase)
- PDC (phosducin)
- PGP (phosphoglycolate phosphatase)
- PIN1 (peptidylprolyl cis/trans isomerase, NIMA-interacting 1)
- PLA2G4A (phospholipase A2 group IVA)
- POLE (DNA polymerase epsilon, catalytic subunit)
- PRDX6 (peroxiredoxin 6)
- PRKN (parkin RBR E3 ubiquitin protein ligase)
- PSAP (prosaposin)
- PSD (pleckstrin and Sec7 domain containing)
- PSEN1 (presenilin 1)
- RAC1 (Rac family small GTPase 1)
- RD3 (RD3 regulator of GUCY2D)
- REN (renin)
- RHO (rhodopsin)
- RHOA (ras homolog family member A)
- RIDA (reactive intermediate imine deaminase A)
- SMPD1 (sphingomyelin phosphodiesterase 1)
- SNCA (synuclein alpha)
- SOD1 (superoxide dismutase 1)
- SOX10 (SRY-box transcription factor 10)
- SQSTM1 (sequestosome 1)
- SRC (SRC proto-oncogene, non-receptor tyrosine kinase)
- SREBF2 (sterol regulatory element binding transcription factor 2)
- STH (saitohin)
- SYP (synaptophysin)
- TARDBP (TAR DNA binding protein)
- TERT (telomerase reverse transcriptase)
- TG (thyroglobulin)
- TNF (tumor necrosis factor)
- TRPM2 (transient receptor potential cation channel subfamily M member 2)
- UBB (ubiquitin B)
- UBC (ubiquitin C)
- VCP (valosin containing protein)
- VIP (vasoactive intestinal peptide)
